Organism: Homo sapiens
Source: DisGeNET, all sources
Class: Disease or Syndrome

Score 0.1 to 0.3 (77):
LMNA, PIK3R1, INSR, PPARG, AGPAT2, BSCL2, CAVIN1, ACTB, ACTC1, ACTN2, ADAR, CAV1, COL3A1, CRYAB, DES, DMD, DSG2, FBN1, FKTN, FHL2, FLNA, FOS, FUCA1, LAMA4, MYBPC3,
MYH6, MYH7, PDGFRB, PIK3CA, PLIN1, PLN, PSEN1, PSEN2, PSMB8, RAF1, SCN5A, SDHA, SGCD, TAFAZZIN, TMPO, TNNC1, TNNI3, TNNT2, TPM1, TTN, VCL, WRN, CSRP3, TCAP, BANF1,
TAF1A, BAG3, ABCC9, ZMPSTE24, CAP2, NEBL, RNASEH2A, TXNRD2, POLR3A, LDB3, TREX1, DOLK, SAMHD1, ANKRD1, SLC25A24, RBM28, GATAD1, PRDM16, IFIH1, RNASEH2B, PPCS, CLMP, RNASEH2C, MYPN, LMNB2,
NEXN, RBM20

Score below 0.1, mostly text-mined (29):
APOC3 LEP ADIPOQ APOE FAS CD38 CD59 DAPK3 DIO2 ESR1 ESR2 HFE IGF1 IL1A IL4 IL7R CXCL8 IL10 IL18 INS NR3C2 SLC16A2 SREBF1 TNF DLGAP1
MFN2 FERMT2 REEP1 ZGPAT

Disease: Lipoatrophy
UMLS: C1280433
